# protein localization to cell periphery

Organism: Sus scrofa
Source: Gene Ontology annotations
Aspect: biological process
Evidence codes: IEA electronic annotation

A process in which a protein is transported to, or maintained in, the cell periphery.

Genes annotated directly (2):
- GGA1 (golgi associated, gamma adaptin ear containing, ARF binding protein 1): involved in, IEA
- GGA2 (golgi associated, gamma adaptin ear containing, ARF binding protein 2): involved in, IEA

Further genes annotated to more specific terms (130):
A0A5G2R2A0, ABCA12, ANK1, ANK2, ANK3, AP3B1, ARF6, ARFRP1, ARL13A, ARL3, ATP1B1, BAG4, BBIP1, BLZF1, C1QL2, C1QL3, CACNG2, CACNG7, CCDC88A, CD81, CDH1, CRB3, DLG2, DUOXA1, DUOXA2,
EFR3A, EFR3B, EHD1, EHD2, EHD3, EHD4, EMP2, EPHA2, ERBB2, ERBB4, ERBIN, EXOC5, EXOC7, EZR, F11R, FLOT1, FLOT2, FYB1, FYB2, GAK, GAS6, GGA3, GOLGA4, GOLGA7, GOLPH3L,
GPR158, GRIP2, HYCC1, HYCC2, IFT20, JUP, KAT2A, KCNB1, KCNIP3, KRT18, LGI1, LHFPL4, LOC102164641, LRP6, MESD, MRAP, NETO1, NETO2, NKD2, NRXN3, NSF, NSG1, OPTN, PACS1, PACS2,
PALS1, PDZK1, PHAF1, PIGW, PIP5K1A, PKP2, PKP3, PPIL2, PRAM1, PREPL, PRKAA1, PRKCI, PRKCZ, PRPH2, RAB11A, RAB11FIP3, RAB13, RAB26, RAB34, RAB8A, RABEP1, RAMP1, RAMP2, RAMP3, RAP1A,
SCN3B, SCRIB, SPTBN1, STXBP1, SYS1, TESC, TMED2, TMEM88, TNF, TNFRSF1A, TRARG1, TRIP11, TSPAN15, TSPAN33, TSPAN5, TTC7A, TTC7B, VAMP5, VAMP7, VPS35, WDR19, WDR72, WNK3, ZDHHC2, ZDHHC22,
ZDHHC23, ZDHHC3, ZDHHC5, ZDHHC7, ZFYVE27

Identifier: GO:1990778
Parent terms: is a intracellular protein localization
Child terms with annotated genes: protein localization to plasma membrane raft (1); protein localization to plasma membrane (110); protein localization to cell cortex (1); neurotransmitter receptor transport to plasma membrane (7); protein localization to ciliary membrane (8); protein localization to postsynaptic membrane (18); protein localization to cleavage furrow (2)
